MP_ABNORMAL_SKELETAL_MUSCLE_MASS
Mus musculus, MSigDB 2026.2.Mm, Mammalian Phenotype Ontology

anomaly in the physical bulk, or total amount of matter contained within skeletal muscle

Exact source: MP:0004817

Members (153):
2310065F04Rik, Acta1, Adamts10, Adgb, Agrn, Als2, Ar, Asah1, Asnsd1, B4gat1, Barx2, Bub1b, Cacna1s, Cacna2d2, Cacnb1, Capn3, Cebpb, Cfap276, Chchd10, Chrne, Chst14, Clcc1, Clcn1, Clnk, Clp1,
Col12a1, Col13a1, Col6a1, Col6a3, Des, Dll1, Dmd, Dnajb4, Dnajc5, Dnm2, Dock1, Eef1a2, Efemp1, Eif2ak4, Eif3f, Ercc1, Fbn2, Flnc, Foxn1, Fst, Gaa, Gab1, Gmppa, H6pd, Hat1,
Hnrnpa1, Hoxb2, Hoxc10, Hoxc13, Hrc, Hspg2, Ighmbp2, Inhba, Inhbb, Inpp5k, Insr, Itga7, Itgb1, Lamc1, Lbx1, Ldb3, Lep, Lmod3, Lncpint, Magel2, Mcoln1, Mdga2, Meox2, Met, Mir92b,
Morc2a, Mstn, Mtm1, Mtor, Musk, Mybpc1, Myh1, Myh3, Myh4, Mymx, Myog, Naca, Ndnf, Ndrg1, Nf1, Nmnat2, Nos1, Notch3, Orai1, Pabpn1, Parl, Pax7, Pcsk1, Pik3ca, Pla2g6,
Plaa, Plaat1, Plaat3, Polg, Ppard, Ppargc1a, Prmt7, Pus1, R3hdml, Rb1, Rps6kb1, Rrm2b, Ryr1, Scn4a, Scyl1, Sec61a1, Selenon, Sgcg, Six1, Ski, Slc18a3, Slc2a4, Slc6a6, Slc6a8, Sod2,
Srpk3, Stac3, Stim1, Synm, Tardbp, Tbx15, Tcap, Tcf15, Tgfa, Tmem182, Tmem263, Tnnt1, Traf2, Trdn, Trim55, Trp53, Ttn, Ttpa, Ubr1, Vapb, Vcp, Vegfa, Vps54, Wasf1, Wfikkn1,
Wfikkn2, Zbed6, Zfp106
